Organism: Rattus norvegicus
Source: Gene Ontology annotations
Aspect: biological process
Evidence codes: IEA electronic annotation; ISO sequence orthology

Genes annotated directly (4):
- Itgav (integrin subunit alpha V): involved in, IEA; ISO
- Itgb6 (integrin subunit beta 6): involved in, IEA; ISO
- Ltbp1: involved in, ISO
- Ttc27 (tetratricopeptide repeat domain 27): involved in, IEA

Further genes annotated to more specific terms (3):
Jun, Fosl2, Col3a1

GO term: transforming growth factor beta production
The appearance of any member of the transforming growth factor-beta family of cytokines due to biosynthesis or secretion following a cellular stimulus, resulting in an increase in its intracellular or extracellular levels. Transforming growth factor-beta family members include TGF-B1, TGF-B2, and TGF-B3.
Identifier: GO:0071604
Synonyms: TGF-B production; TGF-beta production; TGFb production; TGFbeta production; transforming growth factor-beta production
Parent terms: is a cytokine production
Child terms with annotated genes: transforming growth factor beta1 production (3)
